Organism: Mus musculus
Source: miEAA, miRBase Conserved miRNAs 5 organisms mature

microRNAs (337):
mmu-let-7a-1-3p, mmu-let-7a-5p, mmu-let-7b-3p, mmu-let-7b-5p, mmu-let-7c-1-3p, mmu-let-7c-2-3p, mmu-let-7c-5p, mmu-let-7d-3p, mmu-let-7d-5p, mmu-let-7e-3p, mmu-let-7e-5p, mmu-let-7f-1-3p, mmu-let-7f-2-3p, mmu-let-7f-5p, mmu-let-7g-5p, mmu-let-7i-3p, mmu-let-7i-5p, mmu-miR-100-5p, mmu-miR-101a-3p, mmu-miR-101a-5p, mmu-miR-101b-5p, mmu-miR-103-1-5p, mmu-miR-103-2-5p, mmu-miR-103-3p, mmu-miR-106b-3p,
mmu-miR-106b-5p, mmu-miR-107-3p, mmu-miR-107-5p, mmu-miR-10a-3p, mmu-miR-10a-5p, mmu-miR-10b-5p, mmu-miR-1197-3p, mmu-miR-122-5p, mmu-miR-124-3p, mmu-miR-124-5p, mmu-miR-1247-3p, mmu-miR-1247-5p, mmu-miR-1249-3p, mmu-miR-1251-3p, mmu-miR-1251-5p, mmu-miR-125a-3p, mmu-miR-125a-5p, mmu-miR-125b-1-3p, mmu-miR-125b-5p, mmu-miR-126a-3p, mmu-miR-126a-5p, mmu-miR-127-3p, mmu-miR-128-3p, mmu-miR-129-1-3p, mmu-miR-129-2-3p,
mmu-miR-129-5p, mmu-miR-1298-5p, mmu-miR-1306-3p, mmu-miR-130a-3p, mmu-miR-130a-5p, mmu-miR-130b-3p, mmu-miR-130b-5p, mmu-miR-132-3p, mmu-miR-133a-3p, mmu-miR-133b-3p, mmu-miR-133b-5p, mmu-miR-134-5p, mmu-miR-135a-5p, mmu-miR-135b-3p, mmu-miR-135b-5p, mmu-miR-137-3p, mmu-miR-137-5p, mmu-miR-138-5p, mmu-miR-139-5p, mmu-miR-140-3p, mmu-miR-140-5p, mmu-miR-141-3p, mmu-miR-142a-3p, mmu-miR-142a-5p, mmu-miR-143-3p,
mmu-miR-143-5p, mmu-miR-144-3p, mmu-miR-144-5p, mmu-miR-145a-5p, mmu-miR-146a-5p, mmu-miR-146b-5p, mmu-miR-147-3p, mmu-miR-148a-3p, mmu-miR-148a-5p, mmu-miR-148b-3p, mmu-miR-148b-5p, mmu-miR-149-5p, mmu-miR-150-5p, mmu-miR-151-3p, mmu-miR-151-5p, mmu-miR-152-3p, mmu-miR-153-3p, mmu-miR-154-3p, mmu-miR-154-5p, mmu-miR-15a-5p, mmu-miR-15b-3p, mmu-miR-15b-5p, mmu-miR-16-5p, mmu-miR-17-5p, mmu-miR-181a-1-3p,
mmu-miR-181a-5p, mmu-miR-181b-1-3p, mmu-miR-181b-5p, mmu-miR-181c-3p, mmu-miR-181c-5p, mmu-miR-181d-5p, mmu-miR-183-5p, mmu-miR-1839-5p, mmu-miR-184-3p, mmu-miR-185-3p, mmu-miR-185-5p, mmu-miR-186-5p, mmu-miR-187-3p, mmu-miR-188-3p, mmu-miR-188-5p, mmu-miR-18a-3p, mmu-miR-18a-5p, mmu-miR-190a-5p, mmu-miR-190b-5p, mmu-miR-191-5p, mmu-miR-192-3p, mmu-miR-192-5p, mmu-miR-193a-3p, mmu-miR-193b-3p, mmu-miR-193b-5p,
mmu-miR-194-5p, mmu-miR-195a-5p, mmu-miR-196a-5p, mmu-miR-196b-5p, mmu-miR-199a-3p, mmu-miR-199a-5p, mmu-miR-199b-3p, mmu-miR-19a-3p, mmu-miR-19b-1-5p, mmu-miR-19b-3p, mmu-miR-1a-1-5p, mmu-miR-1a-2-5p, mmu-miR-1a-3p, mmu-miR-200a-3p, mmu-miR-200a-5p, mmu-miR-200b-3p, mmu-miR-200b-5p, mmu-miR-200c-3p, mmu-miR-202-5p, mmu-miR-203-3p, mmu-miR-204-3p, mmu-miR-204-5p, mmu-miR-205-5p, mmu-miR-206-3p, mmu-miR-208a-3p,
mmu-miR-208a-5p, mmu-miR-208b-3p, mmu-miR-20a-5p, mmu-miR-20b-5p, mmu-miR-210-3p, mmu-miR-211-5p, mmu-miR-212-3p, mmu-miR-212-5p, mmu-miR-214-3p, mmu-miR-214-5p, mmu-miR-216a-3p, mmu-miR-216a-5p, mmu-miR-216b-5p, mmu-miR-218-2-3p, mmu-miR-218-5p, mmu-miR-219a-2-3p, mmu-miR-219a-5p, mmu-miR-21a-3p, mmu-miR-21a-5p, mmu-miR-22-3p, mmu-miR-22-5p, mmu-miR-221-3p, mmu-miR-221-5p, mmu-miR-222-3p, mmu-miR-223-3p,
mmu-miR-223-5p, mmu-miR-23a-3p, mmu-miR-23a-5p, mmu-miR-23b-3p, mmu-miR-23b-5p, mmu-miR-24-1-5p, mmu-miR-24-3p, mmu-miR-25-3p, mmu-miR-26a-1-3p, mmu-miR-26a-5p, mmu-miR-26b-3p, mmu-miR-26b-5p, mmu-miR-27a-3p, mmu-miR-27a-5p, mmu-miR-27b-3p, mmu-miR-27b-5p, mmu-miR-28a-5p, mmu-miR-296-3p, mmu-miR-296-5p, mmu-miR-299a-3p, mmu-miR-299a-5p, mmu-miR-29a-3p, mmu-miR-29a-5p, mmu-miR-29b-3p, mmu-miR-29c-3p,
mmu-miR-301a-3p, mmu-miR-301a-5p, mmu-miR-302a-3p, mmu-miR-302b-3p, mmu-miR-302d-3p, mmu-miR-30a-3p, mmu-miR-30a-5p, mmu-miR-30b-5p, mmu-miR-30c-1-3p, mmu-miR-30c-2-3p, mmu-miR-30c-5p, mmu-miR-30d-3p, mmu-miR-30d-5p, mmu-miR-30e-3p, mmu-miR-30e-5p, mmu-miR-31-3p, mmu-miR-31-5p, mmu-miR-32-3p, mmu-miR-32-5p, mmu-miR-320-3p, mmu-miR-323-3p, mmu-miR-323-5p, mmu-miR-324-5p, mmu-miR-328-3p, mmu-miR-33-5p,
mmu-miR-330-5p, mmu-miR-331-3p, mmu-miR-331-5p, mmu-miR-335-3p, mmu-miR-335-5p, mmu-miR-338-3p, mmu-miR-338-5p, mmu-miR-339-5p, mmu-miR-340-5p, mmu-miR-342-3p, mmu-miR-34a-5p, mmu-miR-34b-3p, mmu-miR-34b-5p, mmu-miR-34c-5p, mmu-miR-361-5p, mmu-miR-363-3p, mmu-miR-365-1-5p, mmu-miR-365-2-5p, mmu-miR-365-3p, mmu-miR-367-3p, mmu-miR-369-3p, mmu-miR-369-5p, mmu-miR-370-3p, mmu-miR-374b-5p, mmu-miR-375-3p,
mmu-miR-376c-5p, mmu-miR-377-3p, mmu-miR-377-5p, mmu-miR-378a-3p, mmu-miR-378a-5p, mmu-miR-379-5p, mmu-miR-380-5p, mmu-miR-381-3p, mmu-miR-382-5p, mmu-miR-383-3p, mmu-miR-384-3p, mmu-miR-409-3p, mmu-miR-409-5p, mmu-miR-410-3p, mmu-miR-410-5p, mmu-miR-411-5p, mmu-miR-421-3p, mmu-miR-423-3p, mmu-miR-423-5p, mmu-miR-425-5p, mmu-miR-429-3p, mmu-miR-431-5p, mmu-miR-433-3p, mmu-miR-433-5p, mmu-miR-448-3p,
mmu-miR-449a-5p, mmu-miR-450a-5p, mmu-miR-451a, mmu-miR-455-5p, mmu-miR-484, mmu-miR-485-5p, mmu-miR-486a-3p, mmu-miR-486a-5p, mmu-miR-486b-5p, mmu-miR-487b-3p, mmu-miR-490-3p, mmu-miR-490-5p, mmu-miR-491-3p, mmu-miR-491-5p, mmu-miR-494-3p, mmu-miR-495-3p, mmu-miR-496a-3p, mmu-miR-497a-5p, mmu-miR-499-5p, mmu-miR-503-5p, mmu-miR-504-5p, mmu-miR-505-5p, mmu-miR-532-3p, mmu-miR-532-5p, mmu-miR-539-5p,
mmu-miR-542-3p, mmu-miR-543-3p, mmu-miR-551b-3p, mmu-miR-568, mmu-miR-574-3p, mmu-miR-590-3p, mmu-miR-590-5p, mmu-miR-615-3p, mmu-miR-615-5p, mmu-miR-652-3p, mmu-miR-653-5p, mmu-miR-654-3p, mmu-miR-671-3p, mmu-miR-671-5p, mmu-miR-672-5p, mmu-miR-708-5p, mmu-miR-744-5p, mmu-miR-759, mmu-miR-760-3p, mmu-miR-761, mmu-miR-7a-1-3p, mmu-miR-7a-5p, mmu-miR-872-5p, mmu-miR-873a-5p, mmu-miR-874-3p,
mmu-miR-875-5p, mmu-miR-877-5p, mmu-miR-9-3p, mmu-miR-9-5p, mmu-miR-92a-3p, mmu-miR-92b-3p, mmu-miR-93-5p, mmu-miR-96-5p, mmu-miR-98-5p, mmu-miR-99a-5p, mmu-miR-99b-3p, mmu-miR-99b-5p

microRNA set: Conserved in at least 5 species
